UDP-galactose transmembrane import into Golgi lumen
Aspergillus nidulans FGSC A4, Gene Ontology annotations

The directed movement of UDP-galactose into the Golgi lumen across the Golgi membrane.

Identifier: GO:0097624
Parent terms: is a UDP-galactose transmembrane transport
Aspect: biological process
Evidence codes: IBA biological aspect of ancestor

Genes annotated directly (1):
- ANIA_10676 (putative UDP-galactose transporter): involved in, IBA
